GO term: negative regulation of ATPase-coupled calcium transmembrane transporter activity
Species: Sus scrofa
Database: Gene Ontology annotations
Description: Any process that stops, prevents or reduces the frequency, rate or extent of an ATPase-coupled calcium transmembrane transporter activity.
Identifier: GO:1901895
Synonyms: down regulation of ATP phosphohydrolase (Ca2+-transporting); down regulation of Ca(2+)-transporting ATPase activity; down regulation of Ca2+-pumping ATPase activity; down regulation of Ca2+-transporting ATPase activity; down regulation of calcium transporting ATPase activity; down regulation of calcium-transporting ATPase activity
Parent terms: is a negative regulation of ATP-dependent activity; is a negative regulation of calcium ion transmembrane transporter activity; is a regulation of ATPase-coupled calcium transmembrane transporter activity
Aspect: biological process
Evidence codes: ISS sequence or structural similarity

Genes annotated directly (1):
- PLN (phospholamban): involved in, ISS
